Usher syndrome type 1
Homo sapiens, Orphanet rare diseases and associated genes

A rare ciliopathy characterized by profound congenital deafness, retinitis pigmentosa and vestibular dysfunction. Retinitis pigmentosa results in visual loss and generally manifests as night blindness, progressively constricted visual fields, and impaired visual acuity. Vestibular dysfunction a defining feature of this form, manifests as delayed motor development with affected infants taking longer to sit independently and to walk. Later on, vestibular dysfunction results in difficulty with activities requiring balance.

Identifier: ORPHA:231169
Parent terms: is a Usher syndrome

Associated genes (9):
- USH1K (Usher syndrome 1K (autosomal recessive)): disease-causing germline mutation(s), PMID:20301442
- USH1H (Usher syndrome 1H (autosomal recessive)): disease-causing germline mutation(s), PMID:20301442
- ESPN (espin): disease-causing germline mutation(s), PMID:29572253
- USH1E (Usher syndrome 1E (autosomal recessive, severe)): disease-causing germline mutation(s), PMID:20301442
- CDH23 (cadherin related 23): disease-causing germline mutation(s) (loss of function), PMID:20301442
- PCDH15 (protocadherin related 15): disease-causing germline mutation(s) (loss of function), PMID:20301442
- USH1G (USH1 protein network component sans): disease-causing germline mutation(s) (loss of function), PMID:20301442
- MYO7A (myosin VIIA): disease-causing germline mutation(s) (loss of function), PMID:20301442
- USH1C (USH1 protein network component harmonin): disease-causing germline mutation(s) (loss of function), PMID:20301442
